Organism: Aspergillus nidulans FGSC A4
Source: Gene Ontology annotations
Aspect: molecular function
Evidence codes: IBA biological aspect of ancestor

Genes annotated directly (1):
- ANIA_01115 (putative nucleoside hydrolase): enables, IBA

Further genes annotated to more specific terms (1):
ANIA_02451

GO term: purine nucleosidase activity
Catalysis of the reaction: a N-D-ribosylpurine + H2O = a purine + D-ribose.
Identifier: GO:0008477
Synonyms: purine nucleosidase reaction
Parent terms: is a hydrolase activity, hydrolyzing N-glycosyl compounds
Child terms with annotated genes: queuosine nucleosidase activity (1)
